microRNA: hsa-miR-219a-1-3p
Species: Homo sapiens
Database: DIANA-TarBase v9

Targets supported by Chimeric fragments, PAR-CLIP (1):
- ZNF703 (zinc finger protein 703)

Targets supported by HITS-CLIP (102):
ABCA2, AKAP9, ALDH3A2, BAZ1B, BAZ2A, CCNE2, CD9, CNNM1, CNPY2, COX7A2, DDB1, DESI2, DYNLL2, E2F3, E2F4, EIF3M, EIF4G2, ENTREP3, FAM171A1, FANCD2, FMC1-LUC7L2, GOLGB1, GPC6, HACD2, HACL2,
HCN2, HECTD1, HIF1A, IDI1, ILRUN, INSR, KANSL1, KCTD15, KDM6B, LIPA, MACF1, MARVELD2, MRRF, NAB1, NCOA2, NDUFV1, NFAT5, NOL4L, NOTCH1, NOVA1, PABPC1, PANK1, PCDHA1, PCDHA10, PCDHA11,
PCDHA12, PCDHA13, PCDHA2, PCDHA3, PCDHA4, PCDHA5, PCDHA6, PCDHA7, PCDHA8, PCDHA9, PCDHAC1, PCDHAC2, PDS5A, PIK3CB, PIM2, PPM1A, PSD3, PTPN23, PXDN, RAB3GAP1, RBBP6, SF3B3, SLC6A6, SLF1, SMAD7,
SMURF2, SNX12, SNX19, SPACA6, SPATS2L, SPTBN1, SRFBP1, SSH2, TASOR, TBK1, TGFBR1, TLCD5, TM9SF4, TMEM33, TPM4, TUBGCP2, TXNRD3, UBE4B, USP15, USP24, USP32, WAC, WEE1, YWHAQ, ZBTB10,
ZBTB43, ZC3HAV1

Targets supported by HITS-CLIP, PAR-CLIP (34):
PHF13, TIMM17A, NUFIP2, VPS28, BTG3, UBE2D1, SPRY4, LONRF1, MKRN1, TTI1, EXOSC1, NFE2L1, SESN3, LUC7L2, GAPDH, MTDH, HUWE1, PIM1, WASF2, GIGYF1, SREBF2, RPS3, SLC38A2, DHX15, LEMD3,
IPO7, CALU, THRAP3, KMT2A, PRRC2C, UGCG, CTNNB1, KPNB1, PRR12

Targets supported by PAR-CLIP (1141):
LIFR, SLC3A2, CLTC, ESYT1, B2M, MED14, BICRA, MLF2, RO60, H2AZ1, MOB3B, CA12, SIX4, STK38, SETD1B, DCAF7, SH3PXD2A, HNRNPM, HIPK3, PRDX6, APBB3, AP1G2, ZFHX3, UBL4A, PPP1CB,
ABHD10, ORMDL1, CWC22, SLC39A10, PIP4K2C, TMCC1, GTF3C4, ATP5F1A, TAOK1, HOXC4, CDC14A, GNL3L, DIDO1, SYVN1, HIVEP1, TSLIG3B, MAP3K7, SACM1L, B3GALNT2, GPATCH8, TBC1D25, PNP, ARL5A, JMJD1C, DOT1L,
MARF1, PKM, RAC1, HOXD11, LRRC41, ARL5B, TFDP1, MAML1, RNF145, CENPI, LUC7L3, NELFCD, POU2F1, SGK1, NUP98, ATF5, CYB5R3, LDHA, STAU1, MRPL39, SMC2, BMP2K, AKT3, TTL, MZT1,
DMAP1, MED29, TAF4B, CPSF7, MFAP3, BDNF, KAT2A, UBAC2, SRRM2, CDC27, ZIC5, ENSG00000251357, GLUD1, ONECUT2, LARP1B, MRPL48, MAD2L1, MAPKAP1, BMPR2, MSANTD3, CENPN, EIF3I, TRIOBP, LDB1, HOXA11,
HSD17B10, TAB2, GPR157, EVI5, KIF18B, BTBD9, ARID2, DNAAF5, STEAP4, ACVR2B, GTF2A1, PITX1, PHF12, GFPT1, GLCCI1, ARFIP2, CSE1L, KIF21A, PTCH1, CDV3, CREBZF, PLEKHM3, GCN1, RNF7, UBALD1,
UCHL1, TXNL4B, CCN2, FANCA, FBLL1, MDM2, RSL1D1, STT3B, ELFN2, EMG1, EIF3CL, HAX1, CDK13, UTP15, KIF22, CNIH4, ARF1, TMEM184B, CASC3, SKI, NAA15, BCS1L, MSN, BSDC1, SKIDA1,
EDEM2, FASN, TMEM60, RNF111, PAN2, MGA, FOS, ARHGAP5, RBPJ, H2AC25, UBE2J1, BLOC1S5, ERG28, CIAO2A, SRPRA, VPS35, FOXJ3, DCLRE1B, GPAM, ARMC9, ZFAND4, WIPF2, CAMSAP2, HDAC1, LRRC58,
NXF1, SOX4, SLC25A6, QARS1, EEA1, ELAVL1, PCF11, UBN2, EPRS1, OGFRL1, GPI, CUTC, C9orf72, NRP2, FBXO46, SEC11A, BLTP3A, UBE2E1, PCNP, BRPF3, PHF8, ZCCHC2, CTDNEP1, IGLL5, ERLIN1,
CDC50A, NR4A2, LRRC4, PIKFYVE, ZNF138, ANKFY1, TMEM248, CTH, UGDH, CARD10, NFIA, CHSY1, PPTC7, DHX38, SF1, CLUH, RSPRY1, MRPL9, KDM5B, TICAM1, PRR11, MVP, AGTRAP, RUBCN, PUM2,
RPRD2, H4C4, SZRD1, UCK2, CENPT, FOSL2, PRKAB2, METTL16, ZFP36L2, HYOU1, TMEM109, SPIN4, RPS4X, ZNF134, OSBPL9, LSM2, ZNF367, FIGN, APLP2, TGIF2, MED19, CASP8, NIPBL, RBMS1, RBM4B,
RAB11FIP1, EP300, DVL3, CREBRF, ZNF562, CUL2, VIRMA, USP34, CNOT12, TMPO, CCDC6, UPF2, ADNP, MED13, MAPK1IP1L, BUB1, ARMC8, RNF217, NOL6, MAP4, SETD5, BCL2L1, LCLAT1, CTSA, IGF2BP1,
ATR, SLC29A1, ASXL1, PGRMC1, TCERG1, LPAR1, KAT7, CBX3, ALG3, KXD1, CDK11A, EIF3L, CS, KLF9, GHR, ZNF708, FKBP11, FAF1, IGF1R, MATCAP2, NAA40, RAB9A, CCT3, EPS8, LOC112694756,
DCAF5, BIRC5, ERCC6L, ARPC5, RAB5C, SPRED1, RAB31, ABCC4, TRPS1, RICTOR, H3C12, LIMK1, GTF3C3, KLF10, OLFML1, HNRNPC, C11orf58, CKAP5, APEX1, MAPRE2, PRMT5, MAT2B, SLC35H1, HNRNPR, EIF3C,
TFAP2A, DUSP1, CCND1, UBA2, LCOR, POLDIP2, TOMM70, PHTF2, NACC1, AMBRA1, ARID1A, RPLP0, KDM2A, CSNK1E, RPS16, PRPF38B, PPP1R37, SHANK3, ANKS1A, DELE1, E2F8, ATP2B1, PQBP1, H1-2, CEP57,
LSM8, HNRNPA0, ZBTB18, ANAPC16, C6orf120, NFYB, CENPF, PEG10, ERCC4, LTBR, CCNI, ENSG00000254692, C1GALT1, SPECC1, THUMPD3, VCP, ZBTB24, TMEM35B, SLC29A2, STX3, SLC39A9, SS18, H3C8, AAGAB, RTRAF,
MARCHF5, MTARC1, NPLOC4, LIMA1, PDPR, SRF, PDE4D, MOV10, C1orf21, PPP6R3, VEZT, LARP1, IPCEF1, LRP12, EPB41, GADD45B, SLC11A2, ARSK, SRSF9, DDX3X, DBF4, PLPP1, KPNA4, MYLIP, PLEKHM2,
GALK1, TOR1AIP2, H2BC5, TCF3, CAND1, SH3GLB1, PET117, ACLY, THAP7, KIF5B, TNPO3, ZEB2, HNRNPUL1, EIF5AL1, SLC6A8, TEAD1, TNRC6C, ADAM10, CAMK2D, GINS3, GPT2, AFTPH, SAV1, PARG, DDX56,
NCAPD2, ABHD2, SSR1, RABEPK, ORC4, RNF44, HNRNPA1, DERL2, CDK9, PLXND1, METTL25B, MRPL53, RIMOC1, ISOC2, BRIX1, SCAF4, NBN, GRK2, RAE1, JOSD1, ZNF420, VCPIP1, SEC24C, DDX39A, TMEM63A,
DDX24, BTG2, ARMC1, RNF167, ZNF384, PRPS1L1, TOX4, CD44, MAP3K2, TRIO, GBF1, SAMD12, USB1, H2AX, RANGAP1, ERP44, ABHD17B, XPO1, DNAJA2, STK25, PTK2, ATP13A3, ABLIM1, KLHL24, IPO9,
AP4E1, VPS51, GIT1, RREB1, FASTKD5, HIPK2, ZNF609, LIPH, RNF40, MEX3D, BABAM2, RAB14, TBC1D30, CREBL2, C5orf15, MRPL22, MED13L, YWHAE, ZMYM2, NDOR1, AK3, ATL2, TET3, ZNF395, MIER3,
ALS2, ZNF254, PROSER1, ZBED1, RTL6, BCOR, KRABD2, CREBBP, RNF126, GTF3C2, HM13, PRDX3, USP30, BTBD3, ABL1, VGLL3, RAB8A, ATXN1L, GPCPD1, SAMTOR, CCT5, KLF5, ITPRID2, GPR180, RNF139,
IQCE, PIN4, CREG1, SECISBP2L, TNRC6A, NCBP3, E2F1, TTLL12, MYG1, FBXO28, RPS14, TCF20, ARPC4, ZER1, DDIT3, MYL9, SCML1, METTL21A, ZNF850, CHAC1, ZNF28, KIFC1, TMEM39B, COX5A, DIP2B,
RMND5A, EIF4G1, NUP188, WDR75, CENPO, EFTUD2, SLC25A32, AP2M1, NUP88, RBM3, FLII, BRK1, ZNF462, SFT2D2, PRPSAP1, NMT2, EPB41L1, TUBA1A, RAB5B, TMED2, PRRC2A, SCYL2, YBX3, SOS1, KCTD1,
FOXJ2, PDE7A, CAPN2, BACH2, SLC36A1, CTTN, DYRK1B, HACD3, POLD2, DTL, ZNF629, CBX6, ZNF431, ZNF543, RPL11, PLP2, NOP56, MCL1, KMT2D, TMED4, PTAR1, UBR4, SLC44A1, ELP5, MARS2,
NUCKS1, NR4A3, NSUN4, LRRC59, RGS2, EYA3, CEP350, ANKRD40, FOXC1, CACNA1H, KHDRBS1, B4GALT1, KCTD20, ARHGAP32, MRI1, UBE3A, RNF10, ANK3, CD63, PRKCE, RFX1, AGO1, JMJD4, PLAGL2, SRSF2,
STK35, PHAF1, ENSG00000250644, PARP1, AKAP11, PVR, FNDC3B, C1QBP, DSTN, NFKBIA, BMP2, TMEM170A, ZNF460, MEGF9, TMEM127, MAP3K21, COL4A2, COPS3, DDX23, PLAG1, MORF4L2, ALAS1, KPNA3, INO80B, MOB1A,
MYO9B, ZNF184, RAD54L2, EXOC4, ATP6V0E1, TNRC6B, PLXNA1, ASXL2, MECP2, SLC39A7, CMIP, NAA10, HIPK1, B3GNT2, ZNF250, PSMB1, SMG7, SGMS2, MLLT1, RAP1A, FEM1C, NR1D1, INTS7, HCFC1R1, TMED9,
TLE5, RUNX1, EXTL3, STK38L, FGD4, PATL1, MSH6, SNF8, NARS1, TMBIM6, AKIRIN1, FSD1, NPEPPS, PPARGC1A, STMN1, MLST8, HDHD3, DDA1, SEC24B, COPA, U2AF2, CTNND1, PLA2G15, QKI, RFWD3,
CDC42, PLIN2, RBM17, ID4, EXOSC10, NR3C1, PTGS2, ANKRD49, DHX9, FAM217B, LOC128125822, MARS1, NDUFV2, HDAC2, USP21, WDR12, MED10, MTA2, SOD2, PPIL1, SENP3, ARHGEF17, FAR1, ZNF146, RPA1,
MADD, FUBP1, HERPUD1, DNAJB9, SMARCD3, ABHD16A, UBR7, ANKRD17, TCF12, BAP1, BNIP3, PLS3, WSB1, TGOLN2, QSER1, ZFC3H1, PCNA, YOD1, RABL3, CCNA2, KDM5C, ZNF100, SENP5, SLC35B2, PRKAA1,
PAPOLA, SLC6A20, BPTF, NCOA3, SMAD6, SP1, ADGRE5, WTAP, URI1, BYSL, GULP1, ZNF780B, BUD31, TTC28, MEIS3, MED28, TUBA1B, PPP2R1A, PDZD8, ZC3H12C, HMGA2, GATAD1, RINT1, DNAJB4, PMEPA1,
PPP4C, KLHL21, ATMIN, RIC1, SYBU, CSTF2T, SLBP, SERTAD2, ARL6IP1, ZNF107, RLIM, FOXK1, DYRK2, AMER1, ATP5F1B, FRS2, JUNB, TMEM97, TMED10, DLD, SVIP, PTPRU, UBXN2B, UBE3B, TMEM161B,
CLDN12, BCLAF1, CLN3, MAX, CLIC4, SCD, RBM10, SELENOI, ARHGDIA, KDM1A, MYO1B, RAB23, EIF2A, PRPF40A, COPS2, NUDT21, PKP3, GPATCH11, FUS, CDC42SE1, CCNT1, MFN2, BRWD3, FERMT2, PER1,
CERT1, WHAMM, EIF3E, CSTF1, MGAT4B, SMAD2, MRPL10, ECD, BECN1, NEK9, MBD6, HOXC6, ADIPOR1, MKRN2, PIK3C2A, COP1, KLHL15, BCL2L11, MMUT, UBR1, HSP90AB1, SCAF8, GATAD2B, GANAB, GDI2,
TNS2, RC3H2, ZNF680, ENO1, PTPN12, CCNB1, PANK3, KIF2C, TRIM38, TFIP11, TFAP4, ZWINT, AAR2, LAMC1, EIF1, FBXL3, SNRNP70, YY1, NAT9, AQP3, DDHD1, SPEN, NXPH4, RSBN1, IPO5,
FBXO5, USP11, PARN, STARD3NL, NBEAL1, NCOA5, REEP1, PALLD, CMPK1, CPNE1, CYB5D1, CANX, ST3GAL1, ASS1, PIGT, DDX6, TMEM59, CLPX, SNRNP200, COA7, CERS2, PCBP1, PGK1, DAD1, DEGS1,
SND1, ARNT, WNK1, GALNT2, IPO13, RBM12B, ZNF385A, NDUFB5, PTBP3, ACTG1, ASAP1, HSPA5, SLC7A5, KLHL12, SMARCC1, KIAA0232, KPNA1, TRMT112, SUPT7L, SEC14L1, ADO, DYRK1A, FOXN3, FLCN, DIMT1,
CHD1, UPF1, FSCN1, NUP58, ESRP2, TRAPPC10, BLOC1S6, PDSS2, SETD6, CCNG1, EDRF1, KTI12, KPNA6, HIVEP2, FAM135A, LRRC8D, MED21, TMEM64, SLC2A1, PKP4, VPS50, CFAP61, MITF, SON, KDM6A,
RAMAC, POLR2A, CREM, SRCAP, SLC9A3, TASOR2, FBXW11, DENND4B, CDKN1B, TRIM4, SP2, CRTC2, NEK6, PPP1CA, CHML, MARCKSL1, BTBD7, PSRC1, SSR2, ATM, ELL2, GTPBP2, ZNF714, UAP1L1, WARS1,
ILF2, NNMT, CDK2, CDK6, FOXM1, TRIB3, SUV39H1, PIP5K1C, ATG9A, PRPF19, ENSG00000286268, UBA52, VANGL1, USP31, GOSR2, PABIR1, PHF24, CCR5, USP1, LARP4, BARD1, FDFT1, ETS2, DROSHA, PTGES3,
NUSAP1, CNOT7, BASP1, AEN, RNPS1, ARF4, SLC35A2, LMNB2, SLC35B1, TICRR, MFF, WDR3, FAT1, GLCE, ANP32A, RPP40, C2CD3, MBNL2, ZNF512, CEP97, RIPOR1, SNX2, CIZ1, HMG20B, RASIP1,
RRP36, SRPK1, SF3A1, DKK1, MTPN, ESD, IRS4, GRAMD1A, MCM2, TMEM245, SMCO4, AP1S3, DDX28, RPN2, VRK2, CALM1, WDR24, RUNDC1, PPT1, CBX8, NUP153, PPP4R2, CCDC82, MYBL1, GOSR1,
MYCBP, ARHGAP35, TBL3, ARID5B, COPZ1, HSP90AA1, ETV3, SERBP1, TJP1, C15orf61, AURKB, SPOPL, SNX18, MED12L, NCK2, BCL9, UBXN4, NIF3L1, NT5C2, CLINT1, PEX12, PHB1, PPP2R2A, COBLL1, XPO7,
PMP22, RAB30, ANP32B, ZNF473, RBM25, MTO1, ZNF281, TDP1, LCP1, KHNYN, RBBP8, PYGO2, ATXN1, PREPL, ALMS1, NOLC1, BNIP1, PRPF8, SUZ12, MTMR12, TUBB, MIDEAS, HDGF, DDIAS, IQSEC1,
ADAMTS6, NAT10, SLC41A1, RAB20, UBE4A, CBX4, SUGP2, RUVBL2, ZNF121, SIRT1, SPCS3, PSMD14, EIF1AD, ATF2, BTG1, MAP1B, TAP1, ANKHD1-EIF4EBP3, MYH9, FAM53C, RAD18, GET4, NSD3, RHOA, ANP32E,
COG8, DCAF8, UFC1, MSL2, USP42, GCLM, DEPDC1, DHX40, MAT2A, TALDO1, PCMT1, ZBTB34, CCNF, ASH1L, PPP3CA, AFF4
